fragile X syndrome
Mus musculus, Rat Genome Database disease ontology annotations

A syndrome that is characterized by moderate to severe mental retardation, macroorchidism, and distinct facial features, including long face, large ears, and prominent jaw, and has material basis in X-linked inheritance and a loss of FMR1 function.

Identifier: DOID:14261
Synonyms: Fra(X) Syndrome; fragile X-F mental retardation syndrome; Fragile X Mental Retardation Syndrome; Fragile X Syndromes; FRAXA Syndrome; FRAXA Syndromes
Parent terms: is a X-linked dominant disease; is a syndrome; is a Sex Chromosome Disorders; is a X-Linked Intellectual Developmental Disorders
Child terms with annotated genes: fragile X-associated tremor/ataxia syndrome (2); X-linked intellectual developmental disorder 109 (1)
Evidence codes: IAGP association of genotype and phenotype; IEP expression pattern; IMP mutant phenotype; ISO sequence orthology

Genes annotated directly (7):
- Cyfip1 (cytoplasmic FMR1 interacting protein 1): IMP PMID:22900020
- Ercc6 (excision repair cross-complementing rodent repair deficiency, complementation group 6): IMP PMID:24352881
- Aff2 (AF4/FMR2 family, member 2): ISO from CTD
- Fmr1 (fragile X messenger ribonucleoprotein 1): IAGP from MouseDO; IMP PMID:12032354; ISO from OMIM; 9 more
- Nrxn3 (neurexin III): IEP PMID:26235839
- Mmp9 (matrix metallopeptidase 9): ISO PMID:25466251 | treatment, IMP PMID:26850918
- App (amyloid beta precursor protein): ISO from CTD PMID:22046307

Further genes annotated to more specific terms (1):
Sod1
